Organism: Homo sapiens
Source: miEAA, NPInter mature

microRNAs (4):
hsa-miR-4292, hsa-miR-522-3p, hsa-miR-224-3p, hsa-miR-615-3p

microRNA set: HSF4
